alpha-tubulin binding
Saccharomyces cerevisiae S288C, Gene Ontology annotations

Binding to the microtubule constituent protein alpha-tubulin.

Identifier: GO:0043014
Synonyms: alpha tubulin binding
Parent terms: is a tubulin binding
Aspect: molecular function
Evidence codes: IBA biological aspect of ancestor; IPI physical interaction

Genes annotated directly (2):
- ALF1 (Alf1p): enables, IPI with TUB1 (has input TUB1) PMID:9885248
- PAC2 (Pac2p): enables, IPI with TUB1 (has input TUB1) PMID:9885248; IBA
